TG(24:1(15Z)/20:4(8Z,11Z,14Z,17Z)/20:4(8Z,11Z,14Z,17Z))
Homo sapiens, Harmonizome dataset HMDB Metabolites of Enzymes

Link: http://www.hmdb.ca/metabolites/HMDB52328
Set type: metabolite
Association: protein-metabolite associations by manual literature curation
Measurement: association by literature curation

Genes (34):
APOA1, APOA4, APOA5, APOB, APOC3, APOE, CD36, CEL, CES1, CETP, CPT1A, CPT1B, CPT2, DGAT1, DGAT2, LIPA, LIPC, LIPE, LIPF, LIPG, LPL, MGLL, MOGAT1, MOGAT2, MOGAT3,
MTTP, P4HB, PLB1, PNLIP, PNLIPRP1, PNLIPRP2, PNPLA3, PNPLA4, SLC27A1
